microRNA set: GGGUAGA
Species: Homo sapiens
Database: miEAA, miRBase Seed family mature

microRNAs (2):
- hsa-miR-197-5p
- hsa-miR-3132
